Gene set: MP:0002872 polycythemia
Species: Mus musculus
Database: Enrichr library MGI Mammalian Phenotype 2017
Set type: genes associated with a phenotype

Genes (9):
Pla2g4a, Kit, Egln1, Slc40a1, Ank1, Dcc, Vhl, Jak2, Hbb
